Organism: Homo sapiens
Source: Harmonizome dataset DGIdb Drug Targets 2026
Set type: drug
Association: protein-drug associations by data aggregation and curation
Measurement: association by data aggregation

Genes (8):
- TRPC5 (transient receptor potential cation channel subfamily C member 5)
- ADORA3 (adenosine A3 receptor)
- ADORA2A (adenosine A2a receptor)
- ATAD5 (ATPase family AAA domain containing 5)
- CYP2C9 (cytochrome P450 family 2 subfamily C member 9)
- CYP2C19 (cytochrome P450 family 2 subfamily C member 19)
- CYP2D6 (cytochrome P450 family 2 subfamily D member 6 (gene/pseudogene))
- CYP3A4 (cytochrome P450 family 3 subfamily A member 4)

Gene set: GALANGIN
A 7-hydroxyflavonol with additional hydroxy groups at positions 3 and 5 respectively. (Chemical Entities of Biological Interest Ontology, CHEBI_5262)
Link: https://dgidb.org/results?searchType=drug&searchTerms=GALANGIN
